Increased Basophil Cell Number (MP:0002606)
Mus musculus, Enrichr library KOMP2 Mouse Phenotypes 2022

Set type: genes associated with a phenotype
Resource: https://www.mousephenotype.org/

Genes (111):
- Ramp1 (receptor (calcitonin) activity modifying protein 1)
- Gp9 (glycoprotein 9 platelet)
- Fbxo36 (F-box protein 36)
- Rft1 (RFT1 homolog)
- Abcb4 (ATP-binding cassette, sub-family B member 4)
- Slc7a5 (solute carrier family 7 (cationic amino acid transporter, y+ system), member 5)
- Cimip2b (ciliary microtubule inner protein 2B)
- Phf21b (PHD finger protein 21B)
- Bbof1 (basal body orientation factor 1)
- Alg1 (ALG1 chitobiosyldiphosphodolichol beta-mannosyltransferase)
- Usp15 (ubiquitin specific peptidase 15)
- Bcar3 (breast cancer anti-estrogen resistance 3)
- Usp46 (ubiquitin specific peptidase 46)
- Fbxl18 (F-box and leucine-rich repeat protein 18)
- Hnrnpr (heterogeneous nuclear ribonucleoprotein R)
- Nfix (nuclear factor I/X)
- Boc (BOC cell adhesion associated, oncogene regulated)
- Speg (SPEG complex locus)
- Atg4a (autophagy related 4A, cysteine peptidase)
- Bap1 (Brca1 associated protein 1)
- Bok (BCL2-related ovarian killer)
- Cxcl13 (C-X-C motif chemokine ligand 13)
- Fbxl19 (F-box and leucine-rich repeat protein 19)
- Fbxw8 (F-box and WD-40 domain protein 8)
- Fbxl2 (F-box and leucine-rich repeat protein 2)
- Etaa1 (Ewing tumor-associated antigen 1)
- Lama4 (laminin, alpha 4)
- Trim37 (tripartite motif-containing 37)
- Fbxo9 (F-box protein 9)
- Klk4 (kallikrein related-peptidase 4 (prostase, enamel matrix, prostate))
- Prdm2 (PR domain containing 2, with ZNF domain)
- Ash1l (ASH1 like histone lysine methyltransferase)
- Cldn9 (claudin 9)
- Hectd4 (HECT domain E3 ubiquitin protein ligase 4)
- Kcnj9 (potassium inwardly-rectifying channel, subfamily J, member 9)
- Lpin3 (lipin 3)
- Spata16 (spermatogenesis associated 16)
- Kcnk13 (potassium channel, subfamily K, member 13)
- Rbm11 (RNA binding motif protein 11)
- Bod1 (biorientation of chromosomes in cell division 1)
- Fbxw2 (F-box and WD-40 domain protein 2)
- Hectd1 (HECT domain E3 ubiquitin protein ligase 1)
- Kdm1a (lysine (K)-specific demethylase 1A)
- Zswim1 (zinc finger SWIM-type containing 1)
- Usp45 (ubiquitin specific petidase 45)
- Tmem8b (transmembrane protein 8B)
- Chrna5 (cholinergic receptor, nicotinic, alpha polypeptide 5)
- Nexmif (neurite extension and migration factor)
- Ifi44 (interferon-induced protein 44)
- Ctu2 (cytosolic thiouridylase subunit 2)
- Itprid1 (ITPR interacting domain containing 1)
- Erich2 (glutamate rich 2)
- Art1 (ADP-ribosyltransferase 1)
- Cib2 (calcium and integrin binding family member 2)
- Lsm14a (LSM14A mRNA processing body assembly factor)
- Tnip1 (TNFAIP3 interacting protein 1)
- Sirt1 (sirtuin 1)
- Otud6b (OTU domain containing 6B)
- Atg4c (autophagy related 4C, cysteine peptidase)
- Atg4b (autophagy related 4B, cysteine peptidase)
- Fbxo28 (F-box protein 28)
- Cdc42ep5 (CDC42 effector protein 5)
- Herc6 (hect domain and RLD 6)
- Otud6a (OTU domain containing 6A)
- Hnrnpd (heterogeneous nuclear ribonucleoprotein D)
- Epg5 (ectopic P-granules 5 autophagy tethering factor)
- Nos3 (nitric oxide synthase 3, endothelial cell)
- Vav2 (vav guanine nucleotide exchange factor 2)
- Atp13a5 (ATPase type 13A5)
- Tra2a (transformer 2 alpha)
- Emc4 (ER membrane protein complex subunit 4)
- Apbb3 (amyloid beta precursor protein binding family B member 3)
- Clstn1 (calsyntenin 1)
- Fbxo27 (F-box protein 27)
- Hddc2 (HD domain containing 2)
- Ppp1r14a (protein phosphatase 1, regulatory inhibitor subunit 14A)
- Hnrnpdl (heterogeneous nuclear ribonucleoprotein D-like)
- Ntrk1 (neurotrophic tyrosine kinase, receptor, type 1)
- Psmd14 (proteasome (prosome, macropain) 26S subunit, non-ATPase, 14)
- Ube2z (ubiquitin-conjugating enzyme E2Z)
- Ahcy (S-adenosylhomocysteine hydrolase)
- Usp31 (ubiquitin specific peptidase 31)
- Usp26 (ubiquitin specific peptidase 26)
- Hook3 (hook microtubule tethering protein 3)
- Has1 (hyaluronan synthase 1)
- Ufc1 (ubiquitin-fold modifier conjugating enzyme 1)
- Smoc1 (SPARC related modular calcium binding 1)
- Clcnkb (chloride channel, voltage-sensitive Kb)
- Brix1 (BRX1, biogenesis of ribosomes)
- Tnfrsf1a (tumor necrosis factor receptor superfamily, member 1a)
- Ric8b (RIC8 guanine nucleotide exchange factor B)
- Fbxo38 (F-box protein 38)
- Acsm1 (acyl-CoA synthetase medium-chain family member 1)
- Eddm3b (epididymal protein 3B)
- Ldb3 (LIM domain binding 3)
- Brcc3 (BRCA1/BRCA2-containing complex, subunit 3)
- Cyld (CYLD lysine 63 deubiquitinase)
- Stat1 (signal transducer and activator of transcription 1)
- Phldb2 (pleckstrin homology like domain, family B, member 2)
- Fbxo43 (F-box protein 43)
- Suv39h2 (suppressor of variegation 3-9 2)
- Abhd10 (abhydrolase domain containing 10)
- Parp12 (poly (ADP-ribose) polymerase family, member 12)
- Usp16 (ubiquitin specific peptidase 16)
- Fancl (Fanconi anemia, complementation group L)
- Herc4 (hect domain and RLD 4)
- Pfkfb2 (6-phosphofructo-2-kinase/fructose-2,6-biphosphatase 2)
- Limd1 (LIM domains containing 1)
- Aars2 (alanyl-tRNA synthetase 2, mitochondrial)
- Prmt6 (protein arginine N-methyltransferase 6)
- Fbxo15 (F-box protein 15)
